GOBP_NEGATIVE_REGULATION_OF_GUANYL_NUCLEOTIDE_EXCHANGE_FACTOR_ACTIVITY
Mus musculus, MSigDB 2026.2.Mm, GO biological process

negative regulation of guanyl-nucleotide exchange factor activity

Exact source: GO:1905098

Members (6):
Ripor2, Ripor1, Gpsm1, Eif2s1, Eif2b1, Eif2b4
